Organism: Sus scrofa
Source: Gene Ontology annotations
Aspect: biological process
Evidence codes: IEA electronic annotation

Genes annotated directly: involved in, IEA (8):
BMP7, FOXI3, GATA3, HOXA2, ISL1, NKX3-1, PLXNA2, SIX4

Further genes annotated to more specific terms (3):
EDNRA, HES1, EDN1

GO term: pharyngeal system development
The process whose specific outcome is the progression of the pharyngeal system over time, from its formation to the mature structure. The pharyngeal system is a transient embryonic complex that is specific to vertebrates. It comprises the pharyngeal arches, bulges of tissues of mesoderm and neural crest derivation through which pass nerves and pharyngeal arch arteries. The arches are separated internally by pharyngeal pouches, evaginations of foregut endoderm, and externally by pharyngeal clefts, invaginations of surface ectoderm. The development of the system ends when the structure it contributes to are forming: the thymus, thyroid, parathyroids, maxilla, mandible, aortic arch, cardiac outflow tract, external and middle ear.
Identifier: GO:0060037
Parent terms: is a system development; is a animal gross anatomical part developmental process; part of chordate embryonic development
Child terms with annotated genes: pharyngeal arch artery morphogenesis (3)
